# maintenance of rDNA

Organism: Candida parapsilosis CDC317
Source: Gene Ontology annotations
Aspect: biological process
Evidence codes: IEA electronic annotation

Any process involved in sustaining the fidelity and copy number of rDNA repeats.

Genes annotated directly (1):
- CPAR2_807480 (DNA topoisomerase 3): acts upstream of or within, IEA

Identifier: GO:0043007
Synonyms: rDNA maintenance; ribosomal DNA maintenance
Parent terms: is a maintenance of DNA repeat elements
